# sphinganine-1-phosphate biosynthetic process

Organism: Homo sapiens
Source: Gene Ontology annotations
Aspect: biological process
Evidence codes: IBA biological aspect of ancestor; IDA direct assay; IEA electronic annotation

The chemical reactions and pathways resulting in the formation of sphinganine-1-phosphate, the phosphorylated derivative of D-erythro-2-amino-1,3-octadecanediol.

Genes annotated directly (1):
- SPHK2 (sphingosine kinase 2): involved in, IDA PMID:10751414; IDA PMID:19729656; IBA; IEA

Identifier: GO:0006669
Synonyms: dihydrosphingosine-1-phosphate biosynthesis; dihydrosphingosine-1-phosphate biosynthetic process; sphinganine-1-phosphate anabolism; sphinganine-1-phosphate biosynthesis; sphinganine-1-phosphate formation; sphinganine-1-phosphate synthesis
Parent terms: is a sphinganine-1-phosphate metabolic process; is a phospholipid biosynthetic process; is a sphingolipid biosynthetic process
